# neuronal ceroid lipofuscinosis 15

Organism: Rattus norvegicus
Source: Rat Genome Database disease ontology annotations
Evidence codes: ISO sequence orthology

A neuronal ceroid lipofuscinosis that is characterized by severe global developmental delay apparent in infancy or early childhood and that has material basis in heterozygous mutation in the CLCN6 gene on chromosome 1p36.

Genes annotated directly (1):
- Clcn6 (Cl-/H+ antiporter 6): ISO from OMIM; ISO from ClinVar PMID:17576681

Identifier: DOID:0061189
Synonyms: childhood-onset neurodegeneration with hypotonia, respiratory insufficiency and brain imaging abnormalities; CLCN6-related condition; CLN15; CONRIBA
Parent terms: is a autosomal dominant disease; is a respiratory failure; is a neuronal ceroid lipofuscinosis; is a eating disorder; is a Neurodevelopmental Disorders; is a Muscle Hypotonia
